Structure: pubis pre-cartilage condensation
Species: Mus musculus
Database: Alliance of Genome Resources curated wild-type expression
Identifier: EMAPA:18349
Parent terms: is a pelvic girdle pre-cartilage condensation; part of pelvic girdle skeleton
Aspect: anatomical structure

Genes expressed here (3):
- Pax1 (paired box 1): (TS22, RNA in situ) PMID:7607069
- Gsc (goosecoid homeobox): (TS22, immunohistochemistry) PMID:24290375
- Pax3 (paired box 3): (TS22, immunohistochemistry) PMID:24290375
